Organism: Nakaseomyces glabratus CBS 138
Source: Gene Ontology annotations
Aspect: biological process
Evidence codes: IEA electronic annotation

Genes annotated directly (3):
- CAGL0B03993g: acts upstream of or within, IEA
- CAGL0K03465g: acts upstream of or within, IEA
- BAT2 (branched-chain-amino-acid transaminase BAT2): acts upstream of or within, IEA

GO term: L-isoleucine biosynthetic process
The chemical reactions and pathways resulting in the formation of L-isoleucine.
Identifier: GO:1901705
Synonyms: L-isoleucine anabolism; L-isoleucine biosynthesis; L-isoleucine formation; L-isoleucine synthesis
Parent terms: is a aspartate family amino acid biosynthetic process; is a branched-chain amino acid biosynthetic process
